ASAP2
Homo sapiens, Harmonizome dataset Pathway Commons Protein-Protein Interactions

ArfGAP with SH3 domain, ankyrin repeat and PH domain 2. This gene encodes a multidomain protein containing an N-terminal alpha-helical region with a coiled-coil motif, followed by a pleckstrin homology (PH) domain, an Arf-GAP domain, an ankyrin homology region, a proline-rich region, and a C-terminal Src homology 3 (SH3) domain. The protein localizes in the Golgi apparatus and at the plasma membrane, where it colocalizes with protein tyrosine kinase 2-beta (PYK2). The encoded protein forms a stable complex with PYK2 in vivo. This interaction appears to be mediated by binding of its SH3 domain to the C-terminal proline-rich domain of PYK2. The encoded protein is tyrosine phosphorylated by activated PYK2. It has catalytic activity for class I and II ArfGAPs in vitro, and can bind the class III Arf ARF6 without immediate GAP activity. The encoded protein is believed to function as an ARF GAP that controls ARF-mediated vesicle budding when recruited to Golgi membranes. In addition, it functions as a substrate and downstream target for PYK2 and SRC, a pathway that may be involved in the regulation of vesicular transport. Multiple transcript variants encoding different isoforms have been found for this gene. [provided by RefSeq, Sep 2008] (NCBI Entrez Gene Database, 8853)

Link: http://www.ncbi.nlm.nih.gov/gene/8853
Set type: interacting protein
Association: protein-protein associations from low-throughput or high-throughput protein-protein interaction data
Measurement: association by data aggregation

Genes (122):
AGER, ARAP1, ARF1, ARF5, ARF6, ARHGAP12, ARHGAP20, ASAP1, BCR, BIN1, CBL, CBLB, CD2AP, CRK, CSK, CSRP1, CTTN, DIAPH1, DNM1, DNM2, DNM3, DOCK4, DOCK5, EGFR, ELAVL1,
ELMO2, EPS15L1, ERRFI1, FASTKD4, FAU, FGD6, FRS2, FYN, GAB1, GAB2, GAREM1, GAREM2, GIT1, GRB2, HACD3, HGS, HUNK, IGF2BP1, IKBKG, INPPL1, IRS1, IRS2, IRS4, ITSN1, KHDRBS1,
KIRREL1, MAP1LC3A, MAP4K3, MAP4K5, MYCBP, NCK1, NCKAP1, NISCH, ODR4, PACSIN3, PIK3AP1, PIK3C2B, PIK3CA, PIK3CB, PIK3R1, PIK3R2, PIK3R3, PLCG1, PPM1B, PPP1CA, PPP1CC, PPP5C, PSTPIP2, PTK2B, PTPN11,
PTPN12, PTPN18, PTPRJ, PXN, RADIL, RAN, RBBP6, REPS2, SH2D5, SH3KBP1, SH3PXD2A, SH3PXD2B, SHC1, SIRPA, SLAIN2, SLC25A13, SLC25A5, SLC25A6, SNX18, SOS1, SOS2, SPINDOC, SRC, STAMBP, SUMO1,
SYNJ1, TAB1, TEC, THSD7A, TSG101, TTYH2, UBA52, UBC, VAV3, WASL, WDR44, WDR6, WDR77, WIPF1, WIPF2, WIPF3, YWHAB, YWHAE, YWHAG, YWHAH, YWHAQ, YWHAZ
